Organism: Xenopus tropicalis
Source: Alliance of Genome Resources disease annotations
Evidence codes: IEA electronic annotation

Associated genes (1):
- asxl3 (ASXL transcriptional regulator 3): implicated via orthology, IEA based on ASXL3 (Hsa)

Disease: Bainbridge-Ropers syndrome
A syndrome that is characterized by delayed psychomotor development, severe intellectual disability with poor or absent speech, hypotonia, feeding difficulties, poor growth, and dysmorphic facial features and that has material basis in heterozygous mutation in the ASXL3 gene on chromosome 18q12.
Identifier: DOID:0080893
Synonyms: ASXL3-RELATED CONDITION; ASXL3-related disorder; BRPS; SEVERE FEEDING DIFFICULTIES-FAILURE TO THRIVE-MICROCEPHALY DUE TO ASXL3 DEFICIENCY SYNDROME
Parent terms: is a autosomal dominant disease; is a syndrome; is a Growth Disorders; is a Developmental Disabilities; is a Psychomotor Disorders
